Organism: Homo sapiens
Source: DisGeNET, curated associations
Class: Disease or Syndrome

Associated genes (4):
- CYBB (cytochrome b-245 beta chain): score 0.90; CTD, GENOMICS_ENGLAND; 2 papers
- CYBA (cytochrome b-245 alpha chain): score 0.50; CTD; 1 papers
- G6PD (glucose-6-phosphate dehydrogenase): score 0.31; CTD; 1 papers
- CYBC1 (cytochrome b-245 chaperone 1): score 0.31; ORPHANET; 1 papers

Disease: Chronic granulomatous disease
UMLS: C0018203
